Abnormal Optic Vesicle Formation (MP:0003425)
Mus musculus, Enrichr library KOMP2 Mouse Phenotypes 2022

Set type: genes associated with a phenotype
Resource: https://www.mousephenotype.org/

Genes (9):
Alg10 Faf2 Folr1 Grhl2 Krit1 Nr6a1 Pcnp Pigq Ube2f
